# 16353136-Table2

Organism: Homo sapiens
Source: Harmonizome dataset GeneSigDB Published Gene Signatures
Set type: PubMedID
Association: gene-PubMedID associations by PubMedID of publication reporting gene signature
Measurement: association by data aggregation

Genes (18):
- ALOX12 (arachidonate 12-lipoxygenase, 12S type)
- CDH3 (cadherin 3)
- CDKN2A (cyclin dependent kinase inhibitor 2A)
- EFNA1 (ephrin A1)
- IL18 (interleukin 18)
- IVL (involucrin)
- KRT10 (keratin 10)
- KRT13 (keratin 13)
- KRT19 (keratin 19)
- KRT7 (keratin 7)
- MAL (mal, T cell differentiation protein (MAL blood group))
- MCM2 (minichromosome maintenance complex component 2)
- MCM5 (minichromosome maintenance complex component 5)
- MET (MET proto-oncogene, receptor tyrosine kinase)
- PLAT (plasminogen activator, tissue type)
- TFRC (transferrin receptor)
- TYMS (thymidylate synthetase)
- VEGFA (vascular endothelial growth factor A)

Study: PMID:16353136
Link: http://genesigdb.org/genesigdb/signaturedetail.jsp?signatureId=16353136-Table2
